Organism: Homo sapiens
Source: Human Protein Atlas

Genes (315):
KCNH1 CSTB ALG13 ALG14 PHF6 ABCA2 WDR45B ST3GAL3 KCND2 STXBP1 SV2A NECAP1 HCN4 CACNA1E MARCHF6 GON7 EFHC1 SNIP1 TUBGCP2 NSRP1 MDH2 SLC7A6OS GRIN2B PUM1 PIGF
PPP3CA SARS1 TRAPPC10 ZNHIT3 NCDN SCN1A AP2M1 PNKP DCX EPM2A PIGP SLC9A6 RNF13 KCNB1 BCKDK ARFGEF1 NPRL3 SLC13A5 SLC38A3 GOT2 RHOBTB2 AGO1 KCNK4 CNNM2 SCAF4
VPS13A MAPK10 GABRB1 MDH1 PRRT2 PARS2 FBXO28 NEUROD2 BRAT1 MEF2C CLN8 P4HTM VPS53 ROGDI PRICKLE2 GNAI1 HID1 ADAM22 TSC1 HCN1 ACTL6B PACS2 SRPX2 OTUD6B STX1B
ADRA2B GABRA1 POLG DENND5A NUP107 ARV1 SLC35A2 MT-ND1 RNF2 UFSP2 ATP6V0C CACNA1D NUP133 DIAPH1 PRDM8 CPLX1 GABBR2 KCNT2 CNTNAP2 UBA5 AARS1 CILK1 DOCK7 SCN2A CNPY3
KCNJ10 CSNK2B GRM7 OSGEP ATP6V1A SCN9A ATIC SLC35A3 TCP1 GLUL USP7 ATP2A2 FGF13 KCNC1 KCTD7 YRDC DMXL2 DEAF1 EXOC8 VPS50 KCNQ3 CYFIP2 FRRS1L SLC32A1 CHRNB2
ASAH1 TIAM1 PAK1 EXT2 TPRKB LMNB2 SCN8A EML1 MAST3 ZEB2 YIPF5 USP25 SLC31A1 NAPB NHLRC1 FAR1 TNRC6A SCN1B RBMX GRIK2 DLL1 SUOX SLC1A2 DNM1 PIGT
SETD1A UGDH CPSF3 ARX VARS1 NRROS PIGH PIGB GABRG2 GABRB3 SAMD12 RAPGEF2 CHD2 WASF1 PTPN23 CHRNA4 CHRNA2 CACNB4 CHD5 GOSR2 IER3IP1 TSC2 WDR73 TIMM50 ATN1
TP53RK CERS1 CACNA1C CHKA TCF4 CACNA2D2 ITPA RTN4IP1 CACNA1B FZR1 SCN3A ARHGEF9 SYN1 PIGU ADSL YWHAG ATP1A3 QARS1 PRICKLE1 CAD NACC1 GABRB2 PHACTR1 HNRNPU KCNT1
DALRD3 SLC1A4 GABRA5 MTHFS PPFIBP1 SEPSECS FLVCR1 PIGA OXR1 PI4K2A GRIN2A CLCN2 HTRA2 CELF2 CLN5 PIGS UGP2 EIF2S3 CACNA2D1 NPRL2 PIGN PCDH19 ATP6AP2 FGF12 EXOC7
PIGQ LGI1 RORA TPP1 CDK19 KCNA2 SNF8 CUX2 TMEM222 LAGE3 KIF5A LNPK GRIN1 SLC25A22 GAL IRF2BPL CASR TBC1D24 SETD1B CLCN3 DHDDS PHF21A CNTN2 ATP6V0A1 KCNQ2
PCDH12 ATP1A2 GNAO1 SPTAN1 RELN NBEA MED11 GRIN2D GABRA3 CPA6 KCNC2 CCDC88A AFG2B SCARB2 SLC2A1 CACNA1A SLC12A5 SLC45A1 PLCB1 HDAC4 NTRK2 TRAK1 GUF1 SMC1A PIGK
GLS AFG2A GABRA2 THAP11 RORB DEPDC5 MTOR EEF1A2 CUL3 ALDH7A1 NARS1 CDKL5 SZT2 SIK1 CRELD1 PLPBP PNPO NAGA TRPM3 KCNH5 WDR4 WWOX ZNF526 HCN2 ATP1A1
CLPB GABRD YEATS2 AP3B2 NSF TRAPPC6B SYNJ1 ST3GAL5 GAD1 SEMA6B GRIA2 KCNMA1 CACNA1H SLC6A1 TRAPPC2L

Gene class: Epilepsy
